GABPB1-AS1 (GABPB1 antisense RNA 1)
Homo sapiens, LncTarD

Positively regulated targets (1):
- NOTCH2 (notch receptor 2): Cervical cancer, ceRNA(miR-519e-5p), prognosis;cancer progression(+);cell proliferation(+);cell invasion(+); PMID 32844486
